resistance to chemicals: decreased (iron trichloride)
Nakaseomyces glabratus CBS 138, Candida Genome Database phenotype annotations

Parent terms: is a resistance to chemicals: decreased

Genes whose perturbation gives this phenotype (31):
- CHS5 (Chs5p): null, haploid, classical genetics PMID:27795405
- MID1 (Mid1p): null, haploid, classical genetics PMID:27795405
- PMT2 (dolichyl-phosphate-mannose-protein mannosyltransferase PMT2): null, haploid, classical genetics PMID:27795405
- RAS1 (Ras family GTPase RAS1): null, haploid, classical genetics PMID:27795405
- SLT2 (mitogen-activated serine/threonine-protein kinase SLT2): null, haploid, classical genetics PMID:27795405
- MNN10 (alpha-1,6-mannosyltransferase): null, haploid, classical genetics PMID:27795405
- ROT2 (glucan 1,3-alpha-glucosidase ROT2): null, haploid, classical genetics PMID:27795405
- PBS2 (mitogen-activated protein kinase kinase PBS2): null, haploid, classical genetics PMID:27795405
- RTG3 (Rtg3p): null, haploid, classical genetics PMID:27795405
- TPN1 (Tpn1p): null, haploid, classical genetics PMID:27795405
- SLG1 (Slg1p): null, haploid, classical genetics PMID:27795405
- MKK1 (mitogen-activated protein kinase kinase MKK1): null, haploid, classical genetics PMID:27795405
- BCK1 (mitogen-activated protein kinase kinase kinase BCK1): null, haploid, classical genetics PMID:27795405
- CWH43 (Cwh43p): null, haploid, classical genetics PMID:27795405
- ALG5 (dolichyl-phosphate beta-glucosyltransferase): null, haploid, classical genetics PMID:27795405
- CRZ1 (DNA-binding transcription factor CRZ1): null, haploid, classical genetics PMID:27795405
- SHO1 (osmosensor SHO1): null, haploid, classical genetics PMID:27795405
- CCH1 (calcium channel protein CCH1): null, haploid, classical genetics PMID:27795405
- STE20 (mitogen-activated protein kinase kinase kinase kinase STE20): null, haploid, classical genetics PMID:27795405
- CCC1 (Ccc1p): null, haploid, classical genetics PMID:27795405
- ANP1 (Anp1p): null, haploid, classical genetics PMID:27795405
- ARG81 (Arg81p): null, haploid, classical genetics PMID:27795405
- CBK1 (serine/threonine protein kinase CBK1): null, haploid, classical genetics PMID:27795405
- STT4 (1-phosphatidylinositol 4-kinase STT4): null, haploid, classical genetics PMID:27795405
- MCM16 (Mcm16p): null, haploid, classical genetics PMID:27795405
- GET2 (GET complex subunit GET2): null, haploid, classical genetics PMID:27795405
- CWH41 (mannosyl-oligosaccharide glucosidase): null, haploid, classical genetics PMID:27795405
- KRE2 (alpha-1,2-mannosyltransferase KRE2): null, haploid, classical genetics PMID:27795405
- LAS21 (mannose-ethanolamine phosphotransferase LAS21): null, haploid, classical genetics PMID:27795405
- VIG9: null, haploid, classical genetics PMID:27795405
- SKT5 (Skt5p): null, haploid, classical genetics PMID:27795405
